Organism: Homo sapiens
Source: Harmonizome dataset DISEASES Text-mining Gene-Disease Association Evidence Scores
Set type: disease
Association: gene-disease associations from automated text-mining of biomedical literature
Measurement: association by text-mining

Genes (87):
- PTPN11 (protein tyrosine phosphatase non-receptor type 11)
- NF1 (neurofibromin 1)
- CSF2 (colony stimulating factor 2)
- KRAS (KRas proto-oncogene, GTPase)
- NRAS (NRAS proto-oncogene, GTPase)
- HRAS (HRas proto-oncogene, GTPase)
- PTPN3 (protein tyrosine phosphatase non-receptor type 3)
- RASA4 (RAS p21 protein activator 4)
- JAK2 (Janus kinase 2)
- CSF2RA (colony stimulating factor 2 receptor subunit alpha)
- NACA3P (NACA family member 3, pseudogene)
- SETBP1 (SET binding protein 1)
- RARS1 (arginyl-tRNA synthetase 1)
- DOCK6 (dedicator of cytokinesis 6)
- DIDO1 (death inducer-obliterator 1)
- SAMD9L (sterile alpha motif domain containing 9 like)
- CBL (Cbl proto-oncogene)
- TET2 (tet methylcytosine dioxygenase 2)
- POLR3G (RNA polymerase III subunit G)
- BLOC1S2 (biogenesis of lysosomal organelles complex 1 subunit 2)
- SHOC2 (SHOC2 leucine rich repeat scaffold protein)
- GAB2 (GRB2 associated binding protein 2)
- MYO18A (myosin XVIIIA)
- RUNX1 (RUNX family transcription factor 1)
- PDGFRB (platelet derived growth factor receptor beta)
- NACA (nascent polypeptide associated complex subunit alpha)
- FGFR1 (fibroblast growth factor receptor 1)
- SIPA1 (signal-induced proliferation-associated 1)
- CAND1 (cullin associated and neddylation dissociated 1)
- ARHGAP26 (Rho GTPase activating protein 26)
- SON (SON DNA and RNA binding protein)
- PTPRT (protein tyrosine phosphatase receptor type T)
- PTS (6-pyruvoyltetrahydropterin synthase)
- SAMD9 (sterile alpha motif domain containing 9)
- FIP1L1 (factor interacting with PAPOLA and CPSF1)
- FLT3 (fms related receptor tyrosine kinase 3)
- SRSF2 (serine and arginine rich splicing factor 2)
- ZMYM2 (zinc finger MYM-type containing 2)
- CD34 (CD34 molecule)
- U2AF1 (U2 small nuclear RNA auxiliary factor 1)
- SRC (SRC proto-oncogene, non-receptor tyrosine kinase)
- ASXL1 (ASXL transcriptional regulator 1)
- PDGFRA (platelet derived growth factor receptor alpha)
- NID2 (nidogen 2)
- NNAT (neuronatin)
- HOXA11 (homeobox A11)
- GATA2 (GATA binding protein 2)
- SPRED1 (sprouty related EVH1 domain containing 1)
- CD207 (CD207 molecule)
- SOS1 (SOS Ras/Rac guanine nucleotide exchange factor 1)
- MLLT3 (MLLT3 super elongation complex subunit)
- GMPS (guanosine monophosphate synthase)
- DNMT3A (DNA methyltransferase 3 alpha)
- DUSP1 (dual specificity phosphatase 1)
- PRKN (parkin RBR E3 ubiquitin protein ligase)
- MIR183 (microRNA 183)
- ZHX2 (zinc fingers and homeoboxes 2)
- PTPN13 (protein tyrosine phosphatase non-receptor type 13)
- INPP5D (inositol polyphosphate-5-phosphatase D)
- IRF2 (interferon regulatory factor 2)
- TCIRG1 (T cell immune regulator 1, ATPase H+ transporting V0 subunit a3)
- PIK3R1 (phosphoinositide-3-kinase regulatory subunit 1)
- KDM6A (lysine demethylase 6A)
- ATP6V0A2 (ATPase H+ transporting V0 subunit a2)
- AKT1 (AKT serine/threonine kinase 1)
- HBG2 (hemoglobin subunit gamma 2)
- BCL11A (BCL11 transcription factor A)
- MX1 (MX dynamin like GTPase 1)
- PSMA7 (proteasome 20S subunit alpha 7)
- REL (REL proto-oncogene, NF-kB subunit)
- CEACAM8 (CEA cell adhesion molecule 8)
- MATK (megakaryocyte-associated tyrosine kinase)
- BUB1B (BUB1 mitotic checkpoint serine/threonine kinase B)
- CEBPB (CCAAT enhancer binding protein beta)
- IDH1 (isocitrate dehydrogenase (NADP(+)) 1)
- ETS2 (ETS proto-oncogene 2, transcription factor)
- NUP98 (nucleoporin 98 and 96 precursor)
- HBB (hemoglobin subunit beta)
- LMO2 (LIM domain only 2)
- GYPC (glycophorin C (Gerbich blood group))
- ETV6 (ETS variant transcription factor 6)
- ROCK1 (Rho associated coiled-coil containing protein kinase 1)
- GP1BA (glycoprotein Ib platelet subunit alpha)
- MRC1 (mannose receptor C-type 1)
- CREB1 (cAMP responsive element binding protein 1)
- RUNX1T1 (RUNX1 partner transcriptional co-repressor 1)
- ARHGEF1 (Rho guanine nucleotide exchange factor 1)

Gene set: myelodysplastic myeloproliferative cancer
A bone marrow cancer that results_in the overproduction of white blood cells. (Human Disease Ontology, DOID_4972)
